# phosphatidylinositol 3-kinase complex, class iii, type i

Organism: Homo sapiens
Source: Harmonizome dataset COMPARTMENTS Text-mining Protein Localization Evidence Scores
Set type: cellular component
Association: protein-cellular component associations from automated text-mining of biomedical literature
Measurement: association by text-mining

A class III phosphatidylinositol 3-kinase complex that is involved in autophagy. In budding yeast, this complex consists of Vps30p, Vps34p, Apg14p and Vps15p. (Gene Ontology, GO_0034271)

Genes (10):
- AMBRA1 (autophagy and beclin 1 regulator 1)
- RNF2 (ring finger protein 2)
- ATG14 (autophagy related 14)
- PIK3R4 (phosphoinositide-3-kinase regulatory subunit 4)
- WIPI1 (WD repeat domain, phosphoinositide interacting 1)
- ATG12 (autophagy related 12)
- PIK3C3 (phosphatidylinositol 3-kinase catalytic subunit type 3)
- ULK1 (unc-51 like autophagy activating kinase 1)
- ATG5 (autophagy related 5)
- BECN1 (beclin 1)
